PFKFB1 (Homo sapiens): relations recorded in MSigDB transcription factor motif sets

PFKFB1 has its expression controlled by CEBPA; GABPA; GABPB2; GATA1; GATA3; GATA6; HNF4A; MAFG; NFE2L1; PAX4; POU2F1; SMAD3.